Organism: Homo sapiens
Source: Enrichr library GeDiPNet 2023
Set type: genes associated with a disease
Resource: http://gedipnet.bicnirrh.res.in/

Genes (108):
TMEM43, ANKRD1, HNRNPUL2-BSCL2, BSCL2, PPCS, CIDEC, DES, ATP6V1A, TNNC1, PDGFRB, SYNE1, CAVIN1, SLC25A24, LIPE, MYBPC3, PIK3R1, ACTN2, GMNN, BANF1, NEBL, USP8, TXNRD2, ALB, TPM1, DSG2,
PMM2, SDHA, KRAS, OTULIN, FHL1, TREX1, FGFR1, ATP6V0A2, TNNT2, AKT2, LAMA4, CRYAB, GATAD1, SCN5A, DMD, AGPAT2, IGF1R, DDOST, FKTN, B4GALT7, NEXN, PSMB9, ACTB, BAG3, RBM20,
LIPE-AS1, KCNJ6, LDB3, FUCA1, SPRTN, IFIH1, CLMP, RNASEH2A, PARP2, MYPN, POLD1, PLN, LMNA, PSMB8, RNASEH2B, CSRP3, LMNB2, TTN, SLC29A3, MYH7, FBN1, SAMHD1, CAV1, RAF1, WWTR1,
PSEN1, PPARG, CAP2, CDH23, VCL, RNASEH2C, SYNE2, POLR3A, INSR, ABCC9, PSEN2, ZMPSTE24, TMPO, SGCD, MYH6, DOLK, PSMB4, PLIN1, ADAR, COL3A1, EMD, TNNI3, TAF1A, TCAP, FOS,
PRDM16, FLNA, ATP6V1E1, FHL2, ACTC1, PIK3CA, WRN, RBM28

Set: Lipodystrophy
